Phenotype: Postaxial polydactyly
Organism: Homo sapiens
Source: Human Phenotype Ontology gene annotations
A form of polydactyly in which the extra digit or digits are localized on the side of the fifth finger or fifth toe.
Identifier: HP:0100259
Synonyms: Polydactyly, postaxial; Postaxial hexadactyly
Parent terms: is a Polydactyly
Child terms with annotated genes: Postaxial hand polydactyly (101); Postaxial foot polydactyly (73)

Genes with this phenotype in their diseases (89):
- SYNGAP1 (synaptic Ras GTPase activating protein 1): SYNGAP1-related developmental and epileptic encephalopathy (ORPHA:544254, occasional)
- DYNC2I1 (dynein 2 intermediate chain 1): short-rib thoracic dysplasia 8 with or without polydactyly (OMIM:615503)
- TTC8 (tetratricopeptide repeat domain 8): Bardet-Biedl syndrome (ORPHA:110, frequent); Bardet-Biedl syndrome 8 (OMIM:615985, 8/8)
- SRSF1 (serine and arginine rich splicing factor 1): neurodevelopmental disorder with dysmorphic facies and behavioral abnormalities (OMIM:620489, 1/1)
- BBS10 (Bardet-Biedl syndrome 10): Bardet-Biedl syndrome (ORPHA:110, frequent)
- COG6 (component of oligomeric golgi complex 6): COG6-congenital disorder of glycosylation (OMIM:614576, 2/7)
- TBC1D32 (TBC1 domain family member 32): Alsahan-Harris syndrome (OMIM:621307, 1/7)
- NKX2-5 (NK2 homeobox 5): conotruncal heart malformations (OMIM:217095)
- RPGRIP1L (RPGRIP1 like): Joubert syndrome 7 (OMIM:611560)
- PRKACA (protein kinase cAMP-activated catalytic subunit alpha): cardioacrofacial dysplasia 1 (OMIM:619142, 8/8)
- BBS4 (Bardet-Biedl syndrome 4): Bardet-Biedl syndrome (ORPHA:110, frequent)
- ARL6 (ARF like GTPase 6): Bardet-Biedl syndrome (ORPHA:110, frequent); Bardet-Biedl syndrome 1 (OMIM:209900, 21/33); Bardet-Biedl syndrome 3 (OMIM:600151, 31/31)
- CEP120 (centrosomal protein 120): short-rib thoracic dysplasia 13 with or without polydactyly (OMIM:616300)
- BBS5 (Bardet-Biedl syndrome 5): Bardet-Biedl syndrome (ORPHA:110, frequent); Bardet-Biedl syndrome 5 (OMIM:615983, 2/4)
- IFT56 (intraflagellar transport 56): biliary, renal, neurologic, and skeletal syndrome (OMIM:619534, 1/6)
- IFT81 (intraflagellar transport 81): short-rib thoracic dysplasia 19 with or without polydactyly (OMIM:617895, 1/2)
- CFAP418 (cilia and flagella associated protein 418): Bardet-Biedl syndrome (ORPHA:110, frequent); cone-rod dystrophy 16 (OMIM:614500, 2/6)
- NCAPG2 (non-SMC condensin II complex subunit G2): Khan-Khan-Katsanis syndrome (OMIM:618460, 1/2)
- RBM10 (RNA binding motif protein 10): TARP syndrome (ORPHA:2886, very rare); TARP syndrome (OMIM:311900, occasional)
- CILK1 (ciliogenesis associated kinase 1): endocrine-cerebro-osteodysplasia syndrome (OMIM:612651, 6/6)
- B9D2 (B9 domain containing 2): Meckel syndrome, type 10 (OMIM:614175, 2/2)
- IFT74 (intraflagellar transport 74): Bardet-Biedl syndrome (ORPHA:110, frequent); Joubert syndrome 40 (OMIM:619582, 5/5)
- BBS2 (Bardet-Biedl syndrome 2): Bardet-Biedl syndrome (ORPHA:110, frequent)
- EBP (EBP cholestenol delta-isomerase): X-linked chondrodysplasia punctata 2 (OMIM:302960, 1/8)
- CEP19 (centrosomal protein 19): Bardet-Biedl syndrome (ORPHA:110, frequent)
- MEGF8 (multiple EGF like domains 8): MEGF8-related Carpenter syndrome (OMIM:614976, occasional)
- TBX1 (T-box transcription factor 1): conotruncal heart malformations (OMIM:217095)
- KIAA0586 (KIAA0586): Joubert syndrome with Jeune asphyxiating thoracic dystrophy (ORPHA:397715, occasional); short-rib thoracic dysplasia 14 with polydactyly (OMIM:616546)
- DYNC2I2 (dynein 2 intermediate chain 2): short-rib thoracic dysplasia 11 with or without polydactyly (OMIM:615633, occasional)
- MYCN (MYCN proto-oncogene, bHLH transcription factor): Megalencephaly-Polydactyly Syndrome (OMIM:620748, 3/3)
- TMEM218 (transmembrane protein 218): Joubert syndrome 39 (OMIM:619562, 2/8)
- GLI1 (GLI family zinc finger 1): polydactyly, postaxial, type A8 (OMIM:618123)
- NPHP1 (nephrocystin 1): Bardet-Biedl syndrome (ORPHA:110, frequent)
- IFT43 (intraflagellar transport 43): short-rib thoracic dysplasia 18 with polydactyly (OMIM:617866, 1/2); cranioectodermal dysplasia 3 (OMIM:614099, 1/2)
- MKKS (MKKS centrosomal shuttling protein): Bardet-Biedl syndrome (ORPHA:110, frequent); Bardet-Biedl syndrome 6 (OMIM:605231, 7/7)
- USP9X (ubiquitin specific peptidase 9 X-linked): X-linked female restricted facial dysmorphism-short stature-choanal atresia-intellectual disability (ORPHA:480880, frequent); intellectual developmental disorder, X-linked 99, syndromic, female-restricted (OMIM:300968, 9/17)
- IFT57 (intraflagellar transport 57): orofaciodigital syndrome 18 (OMIM:617927)
- CEP290 (centrosomal protein 290): Bardet-Biedl syndrome (ORPHA:110, frequent)
- KIF3B (kinesin family member 3B): retinitis pigmentosa 89 (OMIM:618955)
- GPC3 (glypican 3): Simpson-Golabi-Behmel syndrome type 1 (OMIM:312870)
- LMBR1 (limb development membrane protein 1): syndactyly type 4 (OMIM:186200)
- BBS9 (Bardet-Biedl syndrome 9): Bardet-Biedl syndrome (ORPHA:110, frequent); Bardet-Biedl syndrome 9 (OMIM:615986, 2/2)
- DYNC2H1 (dynein cytoplasmic 2 heavy chain 1): asphyxiating thoracic dystrophy 3 (OMIM:613091, occasional)
- DYNC2LI1 (dynein cytoplasmic 2 light intermediate chain 1): short-rib thoracic dysplasia 15 with polydactyly (OMIM:617088, 3/3)
- BBS1 (Bardet-Biedl syndrome 1): Bardet-Biedl syndrome (ORPHA:110, frequent); Bardet-Biedl syndrome 1 (OMIM:209900, 21/33)
- IFT52 (intraflagellar transport 52): short-rib thoracic dysplasia 16 with or without polydactyly (OMIM:617102, 1/1)
- TXNDC15 (thioredoxin domain containing 15): meckel syndrome 14 (OMIM:619879, 3/4)
- PIK3R2 (phosphoinositide-3-kinase regulatory subunit 2): megalencephaly-polymicrogyria-polydactyly-hydrocephalus syndrome 1 (OMIM:603387, 2/13)
- SLC6A1 (solute carrier family 6 member 1): Proximal 3p25.3 microdeletion syndrome (ORPHA:435638, occasional)
- DDX59 (DEAD-box helicase 59): orofaciodigital syndrome V (OMIM:174300, 9/11)
- CPLANE1 (ciliogenesis and planar polarity effector complex subunit 1): orofaciodigital syndrome type 6 (OMIM:277170); Joubert syndrome 17 (OMIM:614615, 1/10)
- CRB2 (crumbs cell polarity complex component 2): ventriculomegaly-cystic kidney disease (OMIM:219730)
- GDF6 (growth differentiation factor 6): isolated microphthalmia 4 (OMIM:613094, 1/3)
- TMEM231 (transmembrane protein 231): Joubert syndrome 20 (OMIM:614970, 2/3)
- SDCCAG8 (SHH signaling and ciliogenesis regulator SDCCAG8): Bardet-Biedl syndrome (ORPHA:110, frequent)
- SCAPER (S-phase cyclin A associated protein in the ER): Bardet-Biedl syndrome (ORPHA:110, frequent)
- CSPP1 (centrosome and spindle pole associated protein 1): Joubert syndrome with Jeune asphyxiating thoracic dystrophy (ORPHA:397715, occasional)
- TGFBR2 (transforming growth factor beta receptor 2): Loeys-Dietz syndrome 2 (OMIM:610168, 1/10)
- BBS12 (Bardet-Biedl syndrome 12): Bardet-Biedl syndrome (ORPHA:110, frequent)
- WNT7A (Wnt family member 7A): Santos syndrome (OMIM:613005)
- GLI3 (GLI family zinc finger 3): Pallister-Hall syndrome (OMIM:146510, 17/20)
- MKS1 (MKS transition zone complex subunit 1): Bardet-Biedl syndrome (ORPHA:110, frequent); Meckel syndrome, type 1 (OMIM:249000, 3/3)
- INTU (inturned planar cell polarity protein): short-rib thoracic dysplasia 20 with polydactyly (OMIM:617925, 2/2)
- SCLT1 (sodium channel and clathrin linker 1): Bardet-Biedl syndrome (ORPHA:110, frequent)
- IFT172 (intraflagellar transport 172): Bardet-Biedl syndrome 20 (OMIM:619471, 1/2); Bardet-Biedl syndrome (ORPHA:110, frequent)
- BBS7 (Bardet-Biedl syndrome 7): Bardet-Biedl syndrome (ORPHA:110, frequent); Bardet-Biedl syndrome 7 (OMIM:615984, 2/2)
- CCDC28B (coiled-coil domain containing 28B): Bardet-Biedl syndrome 1 (OMIM:209900, 21/33)
- IFT27 (intraflagellar transport 27): Bardet-Biedl syndrome (ORPHA:110, frequent); Bardet-Biedl syndrome 19 (OMIM:615996, 19/23)
- RBBP8 (RB binding protein 8, endonuclease): Jawad syndrome (OMIM:251255)
- CHST11 (carbohydrate sulfotransferase 11): osteochondrodysplasia, brachydactyly, and overlapping malformed digits (OMIM:618167, 3/10)
- ZFX (zinc finger protein X-linked): intellectual developmental disorder, X-linked, syndromic 37 (OMIM:301118, 1/18)
- TMEM237 (transmembrane protein 237): Joubert syndrome 14 (OMIM:614424, 1/19)
- WDPCP (WD repeat containing planar cell polarity effector): Bardet-Biedl syndrome (ORPHA:110, frequent)
- UQCC2 (ubiquinol-cytochrome c reductase complex assembly factor 2): mitochondrial complex III deficiency nuclear type 7 (OMIM:615824)
- LZTFL1 (leucine zipper transcription factor like 1): Bardet-Biedl syndrome (ORPHA:110, frequent)
- NKX2-6 (NK2 homeobox 6): conotruncal heart malformations (OMIM:217095)
- GATA6 (GATA binding protein 6): conotruncal heart malformations (OMIM:217095)
- WDR35 (WD repeat domain 35): short-rib thoracic dysplasia 7 with or without polydactyly (OMIM:614091)
- TCTN3 (tectonic family member 3): Joubert syndrome 18 (OMIM:614815, 7/8); orofaciodigital syndrome IV (OMIM:258860)
- UBR5 (ubiquitin protein ligase E3 component n-recognin 5): neurodevelopmental disorder with speech delay and behavioral abnormalities (OMIM:621372, 1/1)
- BBIP1 (BBSome interacting protein 1): Bardet-Biedl syndrome (ORPHA:110, frequent)
- PPP2R1A (protein phosphatase 2 scaffold subunit Aalpha): Houge-Janssens syndrome 2 (OMIM:616362, 1/5); Houge-Janssens syndrome type 2 (ORPHA:457284, occasional)
- SETD5 (SET domain containing 5): intellectual disability-facial dysmorphism syndrome due to SETD5 haploinsufficiency (OMIM:615761, 1/7)
- HNRNPK (heterogeneous nuclear ribonucleoprotein K): Neurodevelopmental disorder-craniofacial dysmorphism-cardiac defect-skeletal anomalies syndrome due to a point mutation (ORPHA:453504, occasional); Au-Kline syndrome (OMIM:616580, 1/2); Neurodevelopmental disorder-craniofacial dysmorphism-cardiac defect-skeletal anomalies syndrome due to 9q21.3 microdeletion (ORPHA:352665, occasional)
- CTU2 (cytosolic thiouridylase subunit 2): microcephaly, facial dysmorphism, renal agenesis, and ambiguous genitalia syndrome (OMIM:618142)
- TOGARAM1 (TOG array regulator of axonemal microtubules 1): Joubert syndrome 37 (OMIM:619185, 2/5)
- TRIM32 (tripartite motif containing 32): Bardet-Biedl syndrome (ORPHA:110, frequent)
- PLAA (phospholipase A2 activating protein): neurodevelopmental disorder with progressive microcephaly, spasticity, and brain anomalies (OMIM:617527, 2/7)
- SLC6A11 (solute carrier family 6 member 11): Proximal 3p25.3 microdeletion syndrome (ORPHA:435638, occasional)

Genes in whose patients this phenotype was looked for and not seen (4):
- CILK1 : Cranioectodermal dysplasia 6 (OMIM:621337, 0/4)
- H3-3B (H3.3 histone B): Bryant-Li-Bhoj neurodevelopmental syndrome 2 (OMIM:619721, 0/13)
- TGFBR1 : Loeys-Dietz syndrome 1 (OMIM:609192, 0/6)
- GLI2 : postaxial polydactyly-anterior pituitary anomalies-facial dysmorphism syndrome (OMIM:615849, 0/2)

Further genes annotated to more specific terms (68):
OFD1, HOXA13, IQCE, TMEM216, CIBAR1, NEK1, C2CD3, NPHP3, FLNA, SETBP1, PORCN, WDR19, CCND2, KIAA0753, DYNLT2B, BMPR1B, ARMC9, DHCR7, EXTL3, GPC4, KIAA0825, SMO, GeneID:105804841, CTNNB1, IFT80,
TGFBR1, HOXD13, RAB23, OTUD5, SMOC1, TTC21B, BHLHA9, IFT140, SUFU, TBX3, AKT3, GLI2, LBR, CC2D2A, MBTPS2, TCTN1, SCNM1, SC5D, EVC2, EVC, PRKACB, INPP5E, RPGRIP1, KDM2B, ALX3,
ZNF141, TBX5, FGFR2, GDF5, PDE6D, KIF7, BMP4, MAX, BRPF1, TMEM67, CD96, TCTN2, TMEM107, ZRSR2, B9D1, TMCO1, HYLS1, RAB34
